Disease: cheilitis
Species: Rattus norvegicus
Database: Alliance of Genome Resources disease annotations
Description: A lip disease characterized by the inflammation of the lips; which may include the perioral skin, the vermilion border and the labial mucosa.
Identifier: DOID:1762
Synonyms: cheilitides
Parent terms: is a lip disease
Child terms with annotated genes: PLACK syndrome (1); Melkersson-Rosenthal syndrome (1)
Evidence codes: IEA electronic annotation

Associated genes (1):
- Il10 (interleukin 10): marker via orthology, IEA based on IL10 (Hsa)

Further genes annotated to more specific terms (2):
RT1-CE16 Cast
